# mRNA 3'-splice site recognition

Organism: Schizosaccharomyces pombe
Source: Gene Ontology annotations
Aspect: biological process
Evidence codes: EXP inferred from experiment; IBA biological aspect of ancestor

Recognition of the intron 3'-splice site by components of the assembling U2- or U12-type spliceosome.

Genes annotated directly (2):
- cwf12 (protein Cwf12): involved in, IBA
- uaf2 (U2 auxiliary factor small subunit Uaf2): involved in, EXP PMID:32958768

Identifier: GO:0000389
Synonyms: nuclear mRNA 3'-splice site recognition
Parent terms: is a mRNA splice site recognition
